Organism: Xenopus laevis
Source: Gene Ontology annotations
Aspect: biological process
Evidence codes: IEA electronic annotation

Genes annotated directly: acts upstream of or within, IEA (7):
- fscn1.L (fascin actin-bundling protein 1 L homeolog)
- pls1.S (plastin 1 S homeolog)
- lcp1.S (lymphocyte cytosolic protein 1 (L-plastin) S homeolog)
- pls3.L (plastin 3 L homeolog)
- pls1.L (plastin 1 L homeolog)
- lcp1.L (lymphocyte cytosolic protein 1 (L-plastin) L homeolog)
- fscn1.S (fascin actin-bundling protein 1 S homeolog)

Further genes annotated to more specific terms (5):
- fam171a1.L (family with sequence similarity 171 member A1 L homeolog)
- tnfaip1.L (TNF alpha induced protein 1 L homeolog)
- cul3.L (cullin 3 L homeolog)
- phactr1.S (phosphatase and actin regulator 1 S homeolog)
- cul3.S (cullin 3 S homeolog)

GO term: actin filament bundle assembly
The assembly of actin filament bundles; actin filaments are on the same axis but may be oriented with the same or opposite polarities and may be packed with different levels of tightness.
Identifier: GO:0051017
Parent terms: is a cellular component assembly; is a actin filament bundle organization
Child terms with annotated genes: contractile actin filament bundle assembly (5)
